Disease: Achlorhydria
Species: Homo sapiens
Database: Rat Genome Database disease ontology annotations
Description: A lack of HYDROCHLORIC ACID in GASTRIC JUICE despite stimulation of gastric secretion.
Identifier: DOID:9001295
Synonyms: Achylia Gastrica; Hypochlorhydria
Parent terms: is a stomach disease; is a Acid-Base Imbalance
Evidence codes: IAGP association of genotype and phenotype; ISO sequence orthology

Genes annotated directly (3):
- KCNQ1 (potassium voltage-gated channel subfamily Q member 1): ISO PMID:16368876
- TFF1 (trefoil factor 1): ISO PMID:11903739
- TLR9 (toll like receptor 9): IAGP PMID:20038537
